Organism: Arabidopsis thaliana
Source: miEAA, miRBase Seed family mature

microRNAs (1):
- ath-miR845a

microRNA set: GGCUCUG
